Transcription factor: ZNF234 (zinc finger protein 234)
Species: Homo sapiens
Database: ChEA3 tissue library, retina
Content: genes co-expressed with the factor in samples of this tissue

Co-expressed genes (300):
DZANK1, ZNF382, ZNF529, FBXL20, ZNF419, ZNF431, ZNF70, ZNF793, ZNF8, ZNF224, ZNF567, ZNF813, ZNF663P, ZNF549, ZNF587, ZNF814, ZNF546, CRLF3, NBPF1, SLC25A53, ZNF840P, LINC02210, ZNF826P, ZNF226, ZNF674,
ZNF334, AP000347.2, ZNF100, FAM227A, MTND5P1, STXBP4, ZNF284, CEP43, ZNF527, RNF115, ZNF28, ZNF766, LY6G5B, ZNF343, ZNF430, S100PBP, CATSPERG, ZNF445, ZNF530, ZNF493, ZNF765, ZNF773, ZNF585A, ZNF383, ZNF225,
ZNF426, ZNF429, GSDMB, ZNF548, ARL10, ZNF613, ZNF155, TUBGCP4, DNM1P51, ZNF83, ZSCAN30, ZNF286B, AC024560.3, WDR73, ANKDD1A, ZNF562, HNRNPH1P1, RPP14, ZSCAN5A, EFHC1, SEPTIN7P2, HYPK, KRABD5, CTD-2554C21.2, ZNF333,
PTGES3L, HEMK1, CATSPER2, PHF8, ZNF347, HIBCH, AIRE, PPHLN1, CMC2, GOLGA2P5, ERI1, VTCN1, ARMCX4, GTF2IP12, RSPRY1, SYNRG, MTND5P18, KIR3DL2, ZKSCAN3, STARD9, ZNF780A, RBM28, MPV17L, USP33, CEP89,
FAR2P1, ZNF557, ZNF7, ZNF788P, CFLAR, LY9, HEMK2, POLR1HASP, ODF2L, ZNF480, KLF8, SLC1A6, FBXL2, GANC, ZNF264, RP11-619A10.1, TPTEP1, RP11-104H15.12, DBT, BSND, ZNF614, CSPG4P12, ZNF519, ZNF471, HLA-L,
OR9G9, SLC12A1, ZNF506, RP11-6L6.2, DUSP18, LRRK1, RP11-925D8.3, CARD8, ZNF558, MTATP6P2, MTCYBP19, RP11-294C11.10, AQP7, ZNF891, ZNF439, ZNF675, ADGRE2, RPS26P30, SAXO2, GATAD1, ZNF571, MRNIP, MTCO1P6, C12orf76, RAET1M,
ZNF850, AL360294.1, CLNK, GTF2IP20, RP11-111M22.2, PEAK1, C15orf40, DNAL1, ZFP14, ATP8B5P, MTCO1P46, HTR3C, TPM3P9, MTND5P6, SPRY3, SPDYE16, NPIPB4, RP11-193H5.8, PAXIP1, ZNF585B, GSTM2, MTATP6P3, ZNF542P, CYP2G2P, SSX5,
OR7A17, MTND6P24, OR7E1P, INTU, L3MBTL1, AC090960.1, RASGRP4, NBPF9, RPS6KA5, HSD3B2, CR2, NPIPB5, THUMPD1, ZNF320, GTF2H2, EIF4ENIF1, NFX1, REG4, SLC26A9, PLCXD3, CES4A, GAPT, FIRRM, ZNF37BP, LINS1,
MTCYBP24, ZDHHC15, RP11-504P24.3, TMEM154, DCAF4L2, MROH3P, MYO1A, WFDC8, CDC27P2, RP11-72K17.2, RP11-609L3.2, NPAP1, SRD5A1, RP11-147B8.4, MUC12, CTBP2P1, CCL3L3, CRIPAK, SMIM8, CD1C, LRCH3, CD300E, POTEB, CYP8B1, RP11-321E2.2,
ATXN3, RP11-375A20.1, MTCO1P45, OR9H1, HNRNPA1P76, C13orf42, DRC8, MTRFR, CTD-2311M21.2, TERF1, CYB5R5, INKA2, TUBB4BP4, GPR137C, TCEANC2, POU2F3, SIRAL2, HPSE2, FGF13, RP5-1033H2.1, RP11-118E9.1, PIK3C3, CCDC144BP, ZNF861P, TM2D3,
USP17L6P, ZNF85, LGALS17A, RP11-481L19.3, ZNF599, RPL23AP82, GOLGA6L6, MTND5P41, CXorf65, HMGN5, MTCYBP1, CACNA1A, MTND2P19, MTND4LP30, C5orf22, OFD1P10Y, ADGRG4, REL, ZNF649, ARPIN, MTND6P8, KRT90P, RP11-417J1.3, RP11-79J24.1, MTND6P19,
CCDC144NL, GZMH, ARMC3, ALG3P1, RPL5P21, MTND4P18, SDR42E1, GSTA10P, TMC1, HINFP, MLIP, RP11-173M1.5, SZT2, USP8, SCGB3A2, GABPB2, OR6C69P, CLEC4M, ZNF114, TMEM170A, RP11-38O23.4, GK5, DTWD1, MTND5P33, ZC3H11D
